GO term: positive regulation of establishment of bipolar cell polarity
Species: Candida parapsilosis CDC317
Database: Gene Ontology annotations
Description: Any process that increases the rate, frequency or extent of the establishment of bipolar cell polarity.
Identifier: GO:0061173
Parent terms: is a positive regulation of cellular process; is a regulation of establishment of bipolar cell polarity
Regulates: positively regulates establishment of bipolar cell polarity
Child terms with annotated genes: positive regulation of establishment of bipolar cell polarity regulating cell shape (1)
Aspect: biological process
Evidence codes: IEA electronic annotation

Genes annotated directly (1):
- CST20 (mitogen-activated protein kinase kinase kinase kinase): acts upstream of or within, IEA

Further genes annotated to more specific terms (1):
SOG2
